Disease: Adams-Oliver syndrome 3
Species: Homo sapiens
Database: Alliance of Genome Resources disease annotations
Description: An Adams-Oliver syndrome that has material basis in heterozygous mutation in the RBPJ gene on chromosome 4p15.2.
Identifier: DOID:0061179
Synonyms: AOS3; RBPJ-related condition
Parent terms: is a autosomal dominant disease; is a Adams-Oliver syndrome
Evidence codes: IAGP association of genotype and phenotype

Associated genes (1):
- RBPJ (recombination signal binding protein for immunoglobulin kappa J region): implicated, IAGP
